osteogenesis imperfecta type 5
Mus musculus, Rat Genome Database disease ontology annotations

An osteogenesis imperfecta that has material basis in mutation in the IFITM5 gene on chromosome 11p15.

Identifier: DOID:0110344
Synonyms: IFITM5-RELATED CONDITION; OI5; OI, TYPE V; osteogenesis imperfecta type V
Parent terms: is a autosomal dominant disease; is a osteogenesis imperfecta
Evidence codes: IAGP association of genotype and phenotype; ISO sequence orthology

Genes annotated directly (2):
- Ifitm5 (interferon induced transmembrane protein 5): IAGP from MouseDO; ISO from CTD; ISO from OMIM; 1 more
- Suco (SUN domain containing ossification factor): IAGP from MouseDO
